Organism: Homo sapiens
Source: Enrichr
Each entry lists genes read from a pathway figure of a published paper.

## PMC7903614 F6
Genes: TGFB1, EGF, HGF, IGF2, TLR4, EREG, CXCL5

## PMC7575565 F6
Genes: STAT3, HGF, RNF180, VEGFC, RHOC

## PMC7479251 F6
Genes: LATS2, LATS1, TAFAZZIN, MST1, NF2, SAV1

## PMC7933442 F1
Genes: STS, CAD, LRP1, FLII, MTOR, ATG5

## PMC7404231 F2
Genes: UBL5, XBP1, HSF1, ATF6, EIF2A, ATF4

## PMC7210546 F2
Genes: MYD88, TRAF6, IRF3, TIRAP, TLR4

## PMC4187706 F9
Genes: HSD3B6, HSD3B3, HSD3B1, HSD3B2, CYP11B1

## PMC7525950 F2
Genes: RHEB, PLP2, PTEN, TSC2, ULK1, TSC1, PDK1

## PMC6858953 F1
Genes: LATS2, LATS1, TAFAZZIN, PTEN, PDK1, IGF1R, PDK2

## PMC7957534 F2
Genes: SMAD3, SMAD2, SMAD4, SMURF2, SMAD7, CTHRC1

## PMC7460249 F1
Genes: GOT2, FAS, MYC, KRAS, CD36

## PMC8020906 F4
Genes: GYS2, MAK, TXNIP, HMGCR, ULK1, CAMKK2, GYS1

## PMC6982094 F3
Genes: PARP11, GAL, EGF, BAX, MTOR

## PMC7016469 F6
Genes: MMP2, PTGER2, STAT3, MYC, MMP9

## PMC6941427 F6
Genes: MVK, MDC1, MDS2, LOX, KLHL27

## PMC7133220 F9
Genes: LATS2, LATS1, ATG16L1, ATM, KRAS

## PMC7559203 F3
Genes: KL, IRF4, CXCR4, STAT3, RAC1, NLK, EZH2, LAT

## PMC7246474 F2
Genes: TRAF5, TRADD, TNF, TRAF2, RIPK1

## PMC8026947 F3
Genes: PDIA3, XBP1, ATF6, EIF2A, PDIA6, ATF4, PDIA5

## PMC7099013 F2
Genes: BCAR3, CLEC11A, STAB2, GPR34, FGF4, HLA-DRB1

## PMC7290664 F6
Genes: BAX, ATM, CDK1, BID, ATR

## PMC7797087 F1
Genes: TF, SRC, TRF, TP53, CCN2, CCN1

## PMC7826519 F3
Genes: FASN, MLST8, SCAP, DEPTOR, MTOR

## PMC7605660 F7
Genes: BAD, STAT3, PARP1, CDK2, CDK1, ROS1

## PMC8015171 F9
Genes: TGFB1, COL1A1, EDN1, ACTA2, PDGFB, CCN2, LPA

## PMC7210384 GA1
Genes: MGP, MYC, NFATC1, ICAM1, VEGFA

## PMC6194902 F1
Genes: C5, TF, C6, TRF, KLHL27, TCN1, C2, C3

## PMC6358305 F2
Genes: DGAT2, DGAT1, LOX, ACAT1, ACAT3, C2, ACAT2

## PMC2860204 F4
Genes: SRC, GAB2, GAB1, CRK, FYN, GRB2

## PMC6947386 F2
Genes: STIM1, TRPC5, TRPC3, ORAI1, MCU

## PMC7382586 F1
Genes: ZEB1, SMAD2, ZEB2, DUSP7, ARF6

## PMC6196273 F2
Genes: PFKFB3, IL1B, FAS, IFNG, HIF1A

## PMC7348171 F2
Genes: TG, GSK3B, NPC2, FASN, RAF1, MDM2

## PMC7912808 F6
Genes: CEBPA, BIK, HNF1A, HNF4A, CIP2A, SPINK1, TLR4, SMARCA4

## PMC7988715 F2
Genes: AR, MYC, ERG, TMPRSS2, EZH2

## PMC5259880 F3
Genes: GBA1, ATP13A2, LRRK2, HTRA2, FBXO7, PLA2G6, SNCA

## PMC5583221 F1
Genes: NMNAT2, NMNAT1, XIAP, SARM1, NGF

## PMC7407119 F2
Genes: TXN, GSR, KEAP1, GSS, SFN

## PMC6966863 F7
Genes: PIK3CB, PIK3CA, BAD, TSC2, PDK1, MTOR, PDK2

## PMC7279373 F1
Genes: PFKL, G6PD, G6PDX, ME1, GAPDH-PS15, PDK1, GAPDH


Collection: PFOCR Pathways 2023
